# Adrenocortical carcinoma

Organism: Homo sapiens
Source: Enrichr library Jensen DISEASES
Set type: genes associated with a disease
Resource: http://diseases.jensenlab.org/

Genes (12):
CYP11B1, CYP17A1, CYP21A2, CYP2W1, EIPR1, HSA-MIR-493-3P, HSD3B2, MLANA, MRPL48, NDUFS8, TM7SF2, ZNF367
